regulation of cell migration involved in sprouting angiogenesis
Homo sapiens, miEAA, miRPathDB GO Biological process mature

microRNAs (33):
hsa-miR-6838-5p, hsa-miR-124-3p, hsa-miR-200c-3p, hsa-miR-144-3p, hsa-miR-145-5p, hsa-miR-199a-3p, hsa-miR-503-5p, hsa-miR-200b-3p, hsa-miR-146a-5p, hsa-miR-379-3p, hsa-miR-7-1-3p, hsa-miR-221-3p, hsa-miR-497-5p, hsa-miR-9-5p, hsa-miR-296-5p, hsa-miR-16-5p, hsa-miR-15a-5p, hsa-miR-29a-3p, hsa-miR-195-5p, hsa-miR-152-3p, hsa-miR-4495, hsa-miR-126-3p, hsa-miR-203a-3p, hsa-miR-31-5p, hsa-miR-182-5p,
hsa-miR-1277-3p, hsa-miR-181a-5p, hsa-miR-101-3p, hsa-miR-1-3p, hsa-miR-424-5p, hsa-miR-132-3p, hsa-miR-206, hsa-miR-140-5p
